Organism: Mus musculus
Source: MSigDB 2026.2.Mm, Mammalian Phenotype Ontology

Members (136):
- 2700049A03Rik (RIKEN cDNA 2700049A03 gene)
- 4933427D14Rik (RIKEN cDNA 4933427D14 gene)
- Abi1 (abl interactor 1)
- Actn4 (actinin alpha 4)
- Adamts3 (ADAM metallopeptidase with thrombospondin type 1 motif 3)
- Adgrg6 (adhesion G protein-coupled receptor G6)
- Ago2 (argonaute RISC catalytic subunit 2)
- Aip (aryl-hydrocarbon receptor-interacting protein)
- Ankrd17 (ankyrin repeat domain 17)
- Apela (apelin receptor early endogenous ligand)
- Arpc1a (actin related protein 2/3 complex, subunit 1A)
- Atp1b1 (ATPase, Na+/K+ transporting, beta 1 polypeptide)
- Baiap2 (brain-specific angiogenesis inhibitor 1-associated protein 2)
- Bicra (BRD4 interacting chromatin remodeling complex associated protein)
- Bmp10 (bone morphogenetic protein 10)
- Braf (B-Raf proto-oncogene, serine/threonine kinase)
- C2cd3 (C2 calcium-dependent domain containing 3)
- Casp8 (caspase 8)
- Cbfb (core binding factor beta)
- Ccm2 (cerebral cavernous malformation 2)
- Cdh2 (cadherin 2)
- Cep164 (centrosomal protein 164)
- Cep20 (centrosomal protein 20)
- Cfl1 (cofilin 1, non-muscle)
- Cflar (CASP8 and FADD-like apoptosis regulator)
- Commd9 (COMM domain containing 9)
- Cpt2 (carnitine palmitoyltransferase 2)
- Csnk2a1 (casein kinase 2, alpha 1 polypeptide)
- Cxadr (coxsackie virus and adenovirus receptor)
- Cyp11a1 (cytochrome P450, family 11, subfamily a, polypeptide 1)
- Disp1 (dispatched RND transporter family member 1)
- Dll4 (delta like canonical Notch ligand 4)
- Dnaaf2 (dynein, axonemal assembly factor 2)
- Dnmt3l (DNA methyltransferase 3-like)
- Dsg2 (desmoglein 2)
- Dync2li1 (dynein cytoplasmic 2 light intermediate chain 1)
- Eng (endoglin)
- Epo (erythropoietin)
- Epor (erythropoietin receptor)
- Exoc3l4 (exocyst complex component 3-like 4)
- F2 (coagulation factor II)
- F2r (coagulation factor II thrombin receptor)
- Fbn1 (fibrillin 1)
- Fbxl5 (F-box and leucine-rich repeat protein 5)
- Fbxw7 (F-box and WD-40 domain protein 7)
- Flrt2 (fibronectin leucine rich transmembrane protein 2)
- Flt4 (FMS-like tyrosine kinase 4)
- Foxh1 (forkhead box H1)
- Fuz (fuzzy planar cell polarity protein)
- Gab1 (growth factor receptor bound protein 2-associated protein 1)
- Gm5544 (predicted gene 5544)
- Grk2 (G protein-coupled receptor kinase 2)
- Gys1 (glycogen synthase 1, muscle)
- Hacd2 (3-hydroxyacyl-CoA dehydratase 2)
- Hand1 (heart and neural crest derivatives expressed 1)
- Has2 (hyaluronan synthase 2)
- Heg1 (heart development protein with EGF-like domains 1)
- Hhex (hematopoietically expressed homeobox)
- Hif1a (hypoxia inducible factor 1, alpha subunit)
- Hira (histone cell cycle regulator)
- Hopx (HOP homeobox)
- Hspg2 (perlecan (heparan sulfate proteoglycan 2))
- Ift46 (intraflagellar transport 46)
- Ift57 (intraflagellar transport 57)
- Intu (inturned planar cell polarity protein)
- Itgav (integrin alpha V)
- Itgb8 (integrin beta 8)
- Jup (junction plakoglobin)
- Kdm6a (lysine (K)-specific demethylase 6A)
- Kif3a (kinesin family member 3A)
- Kras (Kras proto-oncogene, GTPase)
- Lats2 (large tumor suppressor 2)
- Lpar4 (lysophosphatidic acid receptor 4)
- Map3k7 (mitogen-activated protein kinase kinase kinase 7)
- Mapk7 (mitogen-activated protein kinase 7)
- Mib1 (MIB E3 ubiquitin protein ligase 1)
- Mir1a-2 (microRNA 1a-2)
- Mrtfa (myocardin related transcription factor A)
- Mrtfb (myocardin related transcription factor B)
- Mus81 (MUS81 structure-specific endonuclease subunit)
- Myh10 (myosin, heavy polypeptide 10, non-muscle)
- Myl7 (myosin, light polypeptide 7, regulatory)
- Naca (nascent polypeptide-associated complex alpha polypeptide)
- Nkx2-5 (NK2 homeobox 5)
- Nodal (nodal growth differentiation factor)
- Notch2 (notch 2)
- Nprl3 (nitrogen permease regulator-like 3)
- Numb (NUMB endocytic adaptor protein)
- Nup133 (nucleoporin 133)
- Pabir1 (PP2A A alpha (PPP2R1A) and B55A (PPP2R2A) interacting phosphatase regulator 1)
- Pdgfra (platelet derived growth factor receptor, alpha polypeptide)
- Pibf1 (progesterone immunomodulatory binding factor 1)
- Pkd1 (polycystin 1, transient receptor potential channel interacting)
- Pkn2 (protein kinase N2)
- Pkp2 (plakophilin 2)
- Por (cytochrome p450 oxidoreductase)
- Prmt7 (protein arginine N-methyltransferase 7)
- Ptprj (protein tyrosine phosphatase receptor type J)
- Rad51d (RAD51 paralog D)
- Rasip1 (Ras interacting protein 1)
- Rb1 (RB transcriptional corepressor 1)
- Rev3l (REV3 like, DNA directed polymerase zeta catalytic subunit)
- Rheb (Ras homolog enriched in brain)
- Rnf7 (ring finger protein 7)
- Rtel1 (regulator of telomere elongation helicase 1)
- Runx1 (runt related transcription factor 1)
- Rxra (retinoid X receptor alpha)
- S1pr1 (sphingosine-1-phosphate receptor 1)
- Shox2 (SHOX homeobox 2)
- Smo (smoothened, frizzled class receptor)
- Sox7 (SRY (sex determining region Y)-box 7)
- Spty2d1 (SPT2 chromatin protein domain containing 1)
- Ssr2 (signal sequence receptor, beta)
- Stt3b (STT3, subunit of the oligosaccharyltransferase complex, homolog B (S. cerevisiae))
- T (brachyury, T-box transcription factor T)
- Tal1 (T cell acute lymphocytic leukemia 1)
- Tbx2 (T-box 2)
- Tbx3 (T-box 3)
- Tbx4 (T-box 4)
- Tcea1 (transcription elongation factor A (SII) 1)
- Tcf21 (transcription factor 21)
- Tdg (thymine DNA glycosylase)
- Tgds (TDP-glucose 4,6-dehydratase)
- Tgfbr1 (transforming growth factor, beta receptor I)
- Tgfbr2 (transforming growth factor, beta receptor II)
- Tmsb4x (thymosin, beta 4, X chromosome)
- Traf7 (TNF receptor-associated factor 7)
- Ttn (titin)
- Ube4b (ubiquitination factor E4B)
- Vcl (vinculin)
- Wasf2 (WASP family, member 2)
- Wnk1 (WNK lysine deficient protein kinase 1)
- Wt1 (WT1 transcription factor)
- Xiap (X-linked inhibitor of apoptosis)
- Zfpm1 (zinc finger protein, multitype 1)
- Zfpm2 (zinc finger protein, multitype 2)

Set: MP_ABNORMAL_PERICARDIAL_CAVITY_MORPHOLOGY
any structural anomaly of the anatomical body cavity in which the heart lies; the pericardial cavity forms in the lateral plate mesoderm above the buccopharyngeal membrane, as part of the early intraembryonic coelom, and is initially continuous with the two early pleural cavities
Exact source: MP:0012501
